microRNA set: CLTA
Species: Homo sapiens
Database: miEAA, miRTarBase mature

microRNAs (25):
- hsa-miR-124-3p
- hsa-miR-1273h-3p
- hsa-miR-142-3p
- hsa-miR-155-5p
- hsa-miR-181b-2-3p
- hsa-miR-181b-3p
- hsa-miR-23b-3p
- hsa-miR-25-3p
- hsa-miR-26b-5p
- hsa-miR-3159
- hsa-miR-32-5p
- hsa-miR-33a-3p
- hsa-miR-363-3p
- hsa-miR-367-3p
- hsa-miR-3678-3p
- hsa-miR-4255
- hsa-miR-4420
- hsa-miR-4662a-3p
- hsa-miR-6073
- hsa-miR-653-3p
- hsa-miR-6837-3p
- hsa-miR-6869-5p
- hsa-miR-7852-3p
- hsa-miR-92a-3p
- hsa-miR-92b-3p
